Kinase: BCKDK (branched chain keto acid dehydrogenase kinase)
Species: Homo sapiens
Database: KEA3, The Kinase Library library
Content: substrates predicted from peptide-array kinase motifs

Predicted substrates (774):
ABCC2, ABLIM1, ABTB3, ACAP2, ACO1, ADAR, ADCY5, ADCY6, ADD3, ADGRG6, ADSL, AFF4, AHNAK, AHNAK2, AJUBA, AKR7A2, ALDH7A1, ALDOA, ALPL, ALX1, AMOTL1, ANK2, ANKHD1, ANKLE2, ANKRD12,
ANKRD50, ANKS1A, ANLN, ANXA2, ANXA6, AP4E1, APC, APEX2, AQP5, ARAF, ARF1, ARF3, ARFGAP1, ARFGAP2, ARFGEF1, ARFGEF3, ARHGAP11A, ARHGAP21, ARHGAP29, ARHGAP30, ARHGAP35, ARHGAP39, ARHGAP9, ARHGEF10, ARHGEF17,
ARHGEF3, ARID1A, ARID1B, ARID3A, ARIH1, ARL6IP4, ARRB1, ARSB, ASPH, ATAD2B, ATAD5, ATG16L2, ATG2B, ATN1, ATOSB, ATP11C, ATP13A3, ATP2B1, ATP2B2, ATP2B4, ATP7A, ATP8B4, ATXN2L, AXL, AZI2,
BAG6, BAIAP2L2, BAZ2A, BCAS1, BCAS3, BCR, BIRC6, BIVM-ERCC5, BLM, BLTP1, BMP2K, BMPR2, BOD1L1, BPTF, BRAF, BRCA1, BRWD1, BSN, C2CD3, CA3, CALCOCO2, CALD1, CAMSAP1, CARS1, CASKIN2,
CAVIN2, CBARP, CBFA2T2, CBX5, CCDC120, CCDC127, CCDC50, CCDC6, CCDC82, CCM2L, CCNF, CCNT1, CD2AP, CD2BP2, CD6, CDAN1, CDC37, CDC42EP3, CDC42EP4, CDCA7L, CDH11, CDH17, CDH5, CDK1, CDK17,
CDR2L, CEBPB, CENPC, CENPE, CENPI, CEP128, CEP170B, CEP57, CEP97, CFAP36, CHCHD3, CHD7, CHID1, CHMP7, CIRBP, CLDN3, CNKSR1, CNKSR2, CNN1, CNOT12, CNOT2, CNR1, COL17A1, COP1, CORO2A,
CPPED1, CPS1, CRTC1, CRTC2, CSNK2A2, CTF1, CTNND1, CTNND2, CYLD, DAXX, DAZAP1, DCBLD1, DCLRE1A, DDX1, DDX20, DENND1C, DENND4A, DENND4B, DENND4C, DENND5A, DENND5B, DES, DHX29, DIDO1, DIP2B,
DISP1, DIXDC1, DLC1, DLG5, DLGAP1, DLGAP4, DMTN, DMWD, DNAJA3, DNAJC25, DNPH1, DOCK10, DOCK6, DOCK7, DOCK9, DRD3, DSP, DST, DVL3, ECPAS, EDC4, EEF2K, EEIG1, EFNB3, EFS,
EHBP1, EIF2B4, EIF4B, ELFN1, EMC4, EML4, ENAH, ENTR1, ENTREP3, EPB41L2, EPB41L4A, EPHA7, EPHB4, EPS15L1, ERBIN, ERC1, ERCC5, ERF, ESR1, ETS1, ETS2, ETV1, ETV5, EVL, EXOSC1,
F9, FADS1, FAM114A2, FAM117B, FAM124B, FANCM, FASN, FBXO9, FBXW7, FCHSD2, FGA, FHL2, FKBP15, FLNC, FLT3, FMNL2, FMNL3, FMO3, FNIP2, FOXK1, FOXK2, FOXO1, FOXO3, FRMD4A, FRS2,
FRYL, GAB1, GAB2, GALE, GARS1, GCC2, GCSAM, GH1, GIGYF2, GLIS2, GNL3L, GOLGA2, GOLGA8H, GOLGA8J, GOLGA8M, GOLGA8Q, GOLGA8R, GORASP1, GORASP2, GP1BA, GPBP1, GPBP1L1, GSPT1, GTF2A2, GYS1,
HBS1L, HCN1, HDAC7, HDGFL2, HDLBP, HECW2, HELLS, HIVEP1, HIVEP2, HJURP, HMGB2, HMGXB4, HMOX1, HNRNPA2B1, HNRNPF, HNRNPH2, HNRNPK, HNRNPM, HNRNPUL1, HOXA5, HOXC11, HPS5, HSPA8, HYCC1, HYCC2,
ID2, IFT140, IKBKB, IKZF1, IKZF3, ILDR2, ILF3, ILRUN, IMPDH2, INF2, INPP4A, INPP5F, INSYN2B, INTS13, IQGAP1, IQSEC2, IRF7, IRS1, ISOC2, ITCH, ITGB4, ITPRID2, JAK1, JUP, KALRN,
KAT7, KATNA1, KCNJ3, KCNJ8, KCNQ1, KCTD12, KHDRBS1, KIAA1328, KIAA1671, KIDINS220, KIF11, KIF1C, KIF20B, KIT, KIZ, KLC4, KLF13, KMT2D, KRT18, KRT6A, LARP4B, LAT, LBR, LCA5, LCAT,
LCK, LCORL, LCP1, LCP2, LDLR, LENG1, LGALSL, LIMA1, LIMK1, LMNA, LMO7, LNPEP, LPCAT4, LRCH2, LRFN4, LRP1, LRPAP1, LRRC28, LRRFIP1, LRRFIP2, LRRK2, LSG1, LTB4R, LURAP1, LUZP1,
LYN, LYST, LZTS1, LZTS2, MACF1, MADD, MAP1S, MAP4, MAP4K1, MAP4K5, MAP7, MARCHF7, MARK1, MAST1, MAST2, MAST4, MATR3, MBD3, MBLAC1, MCMBP, MDM2, MECP2, MEF2D, MELK, METTL22,
MEX3A, MGA, MIGA1, MKLN1, MLPH, MLX, MOCS2, MS4A1, MSC, MTCL1, MTDH, MTF2, MYCBP2, MYCT1, MYH11, N4BP3, NAA35, NAT10, NAV1, NCF1, NCF4, NCKAP5, NCKAP5L, NCOA3, NCOA7,
NCOR1, NEB, NECTIN4, NEDD4, NEDD4L, NEO1, NF1, NFATC4, NHEJ1, NIN, NIPBL, NKTR, NOAZFP, NOL8, NOP14, NOS1, NOS1AP, NOS3, NR3C2, NSD1, NSFL1C, NUCB2, NUCKS1, NUMA1, NUP133,
NUP98, OAS2, OBSCN, ORC2, OSBPL9, OTUD4, OTUD5, OXR1, P2RX3, PACS2, PAK4, PALMD, PARD6A, PARN, PAWR, PBRM1, PBXIP1, PCDHB5, PCLO, PDCD11, PDCD4, PDE1C, PDE4A, PDHA1, PDHA2,
PEAK1, PEX3, PFKFB3, PGAM1, PGAM2, PGK1, PHF14, PHF2, PHLDB2, PHLPP1, PHLPP2, PHRF1, PICALM, PIK3AP1, PIK3R4, PIM1, PIP5K1A, PITPNM2, PKP1, PKP2, PLCB3, PLCD1, PLCH2, PLEKHA1, PLEKHG1,
PLEKHG3, PLEKHO2, PLG, PLIN1, PLXNB1, PMS1, PNISR, PNPLA2, POP1, PPFIA1, PPFIA3, PPFIBP2, PPM1K, PPP1R12B, PPP1R15B, PREX1, PRKCQ, PRKD2, PRKN, PROSER2, PROX1, PRPF4, PRPF40A, PRR12, PRUNE1,
PRUNE2, PRXL2B, PSD4, PSMD1, PSME4, PSRC1, PTAFR, PTH, PTK2B, PTPN1, PTPN11, PTPN6, PTPRA, PUM1, PURA, RAB11FIP2, RAB25, RAB40C, RABEPK, RALA, RALGPS2, RAPGEF1, RAPGEF2, RASGRP2, RASSF6,
RB1CC1, RBBP8, RBM14, RBM15B, RBM17, RBMX, RBMXL1, RBSN, RC3H2, RCC2, RECQL4, REL, RFTN1, RFTN2, RGCC, RICTOR, RIOK2, RIPOR2, RIPOR3, RLF, RMDN3, RO60, RPAP2, RPAP3, RPH3A,
RPL15, RPL24, RPL3, RPRD2, RPS6KA3, RRP15, RSF1, SAMD4A, SAMD4B, SAMSN1, SAP130, SASH1, SAXO6, SBNO1, SCRIB, SDHA, SELENOF, SEMA4B, SEMA6A, SEPTIN6, SERINC1, SERPINB5, SERPINB9, SF3B1, SGO1,
SGPP1, SH3KBP1, SH3PXD2B, SHANK3, SHROOM2, SHROOM3, SIPA1, SIPA1L2, SIPA1L3, SKA3, SLC12A6, SLC1A3, SLC20A1, SLC20A2, SLC51B, SLC7A2, SLC9A6, SLF2, SLTM, SMARCA5, SMURF1, SNTA1, SNX14, SORBS3, SOS1,
SPAST, SPDL1, SPECC1, SPR, SPTAN1, SRFBP1, SRGAP2, SRPRA, SRPRB, SRRM2, SRSF11, SRSF8, SSH2, SSTR1, STARD13, STARD8, STON2, STT3B, STX10, STX4, SYMPK, SYNPO, SYNRG, SYT7, SYTL2,
SYTL4, SYTL5, TAF15, TANC1, TANC2, TAOK1, TAOK2, TARDBP, TARS1, TASOR, TBC1D23, TBC1D4, TBC1D5, TBC1D9, TBX2, TC2N, TCF12, TCF20, TDP2, TEKT3, TENM3, TENM4, TESK2, TESPA1, THEMIS2,
THSD1, TIAM1, TICAM2, TLE3, TLK1, TMA16, TMC7, TMCC3, TMEM200A, TMEM209, TMEM35A, TNRC6B, TNS1, TOM1, TOM1L2, TOMM34, TOMM70, TP53, TP53BP1, TPD52L2, TPI1, TPM4, TRA2A, TRAF4, TRAPPC8,
TRERF1, TRIM27, TRIM37, TRIM9, TRIOBP, TRIP12, TRIP4, TRMT11, TRMT9B, TRPA1, TRPM4, TRPM7, TSFM, TTC7B, TTF2, TTK, TXLNA, TXN, TYRO3, UBA1, UBAP1, UBAP2, UBE2O, UBE4B, UBR4,
ULK1, UPF1, USP47, VAPA, VAV3, VCP, VCPIP1, VDAC1, VHL, VIPAS39, VPS13C, VPS13D, VPS18, WAC, WBP4, WDR13, WDR20, WIPF2, WNK4, XIAP, XIRP2, XRCC1, XRN2, YAP1, YBX1,
YBX3, YIPF2, YTHDC1, YTHDF1, ZBTB21, ZBTB34, ZC3H14, ZC3H7A, ZC3HAV1, ZDHHC5, ZEB2, ZFC3H1, ZFP36L2, ZHX1, ZNF326, ZNF384, ZNF407, ZNF556, ZNF592, ZNF609, ZNF629, ZNF639, ZNF687, ZNHIT6
